Organism: Homo sapiens
Source: CellMarker 2.0
Tissue: Skin
Condition: Peripheral T-cell lymphoma

Marker genes (4):
- PDCD1 (programmed cell death 1): reported as PD1; review (PMID 31092896)
- MME (membrane metalloendopeptidase): reported as CD10; review (PMID 31092896)
- CXCL13 (C-X-C motif chemokine ligand 13): review (PMID 31092896)
- BCL6 (BCL6 transcription repressor): review (PMID 31092896)

Cell type: T helper(Th) cell, Skin, Peripheral T-cell lymphoma
Papers: Molecular heterogeneity in peripheral T-cell lymphoma, not otherwise specified revealed by comprehensive genetic profiling. Leukemia 2019 (PMID 31092896)
